Phenotype: normal duration of meiosis II
Species: Schizosaccharomyces pombe
Database: PomBase single-locus phenotype annotations
Description: A cellular process phenotype in which the duration of the second meiotic nuclear division is normal (i.e. indistinguishable from wild type).
Identifier: FYPO:0006128
Synonyms: normal duration of second meiotic nuclear division
Parent terms: is a normal meiotic cell cycle process

Genes whose perturbation gives this phenotype (1):
- ssm4 (dynactin microtubule-binding subunit, p150-Glued Ssm4): ssm4delta (deletion, microscopy) PMID:15509865
